regulation of sarcomere organization
Mus musculus, Gene Ontology annotations

Any process that modulates the rate, frequency or extent of myofibril assembly by organization of muscle actomyosin into sarcomeres. The sarcomere is the repeating unit of a myofibril in a muscle cell, composed of an array of overlapping thick and thin filaments between two adjacent Z discs.

Identifier: GO:0060297
Synonyms: regulation of sarcomere organisation
Parent terms: is a regulation of actomyosin structure organization; is a regulation of supramolecular fiber organization
Regulates: regulates sarcomere organization
Child terms with annotated genes: positive regulation of sarcomere organization (6); negative regulation of sarcomere organization (2)
Aspect: biological process
Evidence codes: IGI genetic interaction; IMP mutant phenotype

Genes annotated directly (4):
- Mef2c (myocyte enhancer factor 2C): acts upstream of or within, IMP (regulates sarcomere organization) PMID:17875930
- Ankrd23 (ankyrin repeat domain 23): acts upstream of or within, IGI with Ankrd1 (regulates sarcomere organization) PMID:17392382; IGI with Ankrd2 (regulates sarcomere organization) PMID:17392382
- Akap13 (A kinase anchor protein 13): involved in, IMP PMID:20139090
- Hdac2 (histone deacetylase 2): acts upstream of or within, IMP (regulates sarcomere organization) PMID:17322895

Further genes annotated to more specific terms (8):
- Bmp10 (bone morphogenetic protein 10)
- Cav3 (caveolin 3)
- Edn1 (endothelin 1)
- Ep300 (E1A binding protein p300)
- Mfn2 (mitofusin 2)
- Mylk3 (myosin light chain kinase 3)
- Prkd1 (protein kinase D1)
- Prox1 (prospero homeobox 1)
